TAAR2 (Homo sapiens): relations recorded in curated interaction databases

TAAR2 interacts with HECW2 (BioGRID) [PMID 24163370].